Set: GOBP_VISUAL_BEHAVIOR
Species: Homo sapiens
Database: MSigDB 2026.2.Hs, GO biological process
Description: visual behavior
Exact source: GO:0007632

Members (29):
APP DRD3 SYNPO PIAS1 NOG RAG1 DEAF1 ABCA7 NF1 CHRD ABCC8 NPHP4 DRD2 TUBA1A NDRG4 FOXB1 RGS14 OPN4 NPHP1 PLN NETO1 CREB1 TAFA2 GRIN1 HOXA1
KIT DYNLRB1 DRD1 CHRNB2
